melatonin receptor activity (GO:0008502)
Mus musculus, miEAA, GO Annotations indirect mature

microRNAs (18):
- mmu-miR-1187
- mmu-miR-1198-5p
- mmu-miR-181a-5p
- mmu-miR-185-5p
- mmu-miR-297a-5p
- mmu-miR-297b-5p
- mmu-miR-297c-5p
- mmu-miR-3473a
- mmu-miR-34b-5p
- mmu-miR-466a-5p
- mmu-miR-466d-5p
- mmu-miR-466e-5p
- mmu-miR-466i-5p
- mmu-miR-466k
- mmu-miR-466l-5p
- mmu-miR-466p-5p
- mmu-miR-511-3p
- mmu-miR-882
